negative regulation of calcineurin-NFAT signaling cascade
Mus musculus, Gene Ontology annotations

Any process that stops, prevents, or reduces the frequency, rate or extent of the calcineurin-NFAT signaling cascade.

Identifier: GO:0070885
Synonyms: down regulation of calcineurin-NFAT signaling cascade; down-regulation of calcineurin-NFAT signaling cascade; downregulation of calcineurin-NFAT signaling cascade; negative regulation of calcineurin-NFAT signalling cascade
Parent terms: is a regulation of calcineurin-NFAT signaling cascade; is a negative regulation of calcineurin-mediated signaling
Regulates: negatively regulates calcineurin-NFAT signaling cascade
Aspect: biological process
Evidence codes: IBA biological aspect of ancestor; IDA direct assay; IEA electronic annotation; IGI genetic interaction; IMP mutant phenotype; ISO sequence orthology; ISS sequence or structural similarity

Genes annotated directly (16):
- Actn3 (actinin alpha 3): involved in, IMP (occurs in muscle organ) PMID:24234654
- Atp2b4 (ATPase, Ca++ transporting, plasma membrane 4): involved in, IMP (occurs in lung endothelial cell) PMID:25147342; ISO; IEA
- Chp1 (calcineurin-like EF hand protein 1): involved in, ISS; IBA; IEA; ISO
- Cmya5 (cardiomyopathy associated 5): acts upstream of or within, IGI with Ppp3ca PMID:21427212
- Dyrk2 (dual-specificity tyrosine phosphorylation regulated kinase 2): involved in, IEA; ISO
- Fhl2 (four and a half LIM domains 2): involved in, IMP PMID:22851699; IBA; ISO; IEA
- Gsk3b (glycogen synthase kinase 3 beta): involved in, ISS; IEA; ISO
- Homer2 (homer scaffolding protein 2): involved in, ISS; IEA; ISO
- Homer3 (homer scaffolding protein 3): involved in, ISS; ISO
- Mapk7 (mitogen-activated protein kinase 7): acts upstream of or within, IMP (negatively regulates calcineurin-NFAT signaling cascade) PMID:18347059
- Mtor (mechanistic target of rapamycin kinase): acts upstream of or within, IMP (negatively regulates calcineurin-NFAT signaling cascade) PMID:18347059
- Myoz1 (myozenin 1): involved in, IMP PMID:18846255
- Myoz2 (myozenin 2): involved in, IDA (occurs in heart) PMID:15543153
- Prnp (prion protein): involved in, IMP PMID:20145049
- Rcan1 (regulator of calcineurin 1): involved in, ISS; IEA; ISO
- Tbc1d10c (TBC1 domain family, member 10c): acts upstream of or within, IMP (occurs in T cell; negatively regulates calcineurin-NFAT signaling cascade) PMID:23109291; IMP (occurs in B cell; negatively regulates calcineurin-NFAT signaling cascade) PMID:23109291
